Gene list: tRNA threonylcarbamoyladenosine metabolic process
Species: Homo sapiens
Database: Harmonizome dataset GO Biological Process Annotations 2025
Link: http://amigo.geneontology.org/amigo/term/GO:0070525
Set type: biological process
Association: gene-biological process associations from curated gene annotations
Measurement: association by literature curation

Genes (11):
- TP53RK (TP53 regulating kinase)
- CTAG1A (cancer/testis antigen 1A)
- YRDC (yrdC N6-threonylcarbamoyltransferase domain containing)
- CDK5RAP1 (CDK5RAP1 mitochondrial tRNA methylthiotransferase)
- OSGEPL1 (O-sialoglycoprotein endopeptidase like 1)
- CTAG2 (cancer/testis antigen 2)
- LAGE3 (L antigen family member 3)
- TRIT1 (tRNA isopentenyltransferase 1)
- METTL8 (methyltransferase 8, tRNA N3-cytidine)
- OSGEP (O-sialoglycoprotein endopeptidase)
- GON7 (GON7 subunit of KEOPS complex)
